Coenzyme a diphosphatases (COADP)
Drosophila melanogaster, FlyBase gene groups

Identifier: FBgg0002101
Parent terms: subgroup of Acid anhydride hydrolases (AAH)

Members (5):
Fitm, CG10195, CG18094, CG10194, CG11095
